GO term: negative regulation of interleukin-18 production
Species: Mus musculus
Database: Gene Ontology annotations
Description: Any process that stops, prevents, or reduces the frequency, rate, or extent of interleukin-18 production.
Identifier: GO:0032701
Synonyms: down regulation of interleukin-18 production; down-regulation of interleukin-18 production; downregulation of interleukin-18 production; negative regulation of IL-18 production
Parent terms: is a negative regulation of cytokine production; is a regulation of interleukin-18 production
Regulates: negatively regulates interleukin-18 production
Aspect: biological process
Evidence codes: IMP mutant phenotype; ISO sequence orthology

Genes annotated directly (2):
- Nod2 (nucleotide-binding oligomerization domain containing 2): acts upstream of or within, IMP (negatively regulates interleukin-18 production) PMID:15220916
- Cd84 (CD84 antigen): involved in, ISO
